Organism: Saccharomyces cerevisiae S288C
Source: Gene Ontology annotations
Aspect: biological process
Evidence codes: IBA biological aspect of ancestor; IDA direct assay; IEA electronic annotation; IGI genetic interaction; IMP mutant phenotype; IPI physical interaction; NAS non-traceable author statement

Genes annotated directly (16):
- TOM6 (Tom6p): involved in, IDA PMID:9774667; NAS PMID:9774667
- MIM2 (Mim2p): involved in, IGI with MIM1 PMID:22467864; IMP PMID:22467864; IPI with MIM1 PMID:22467864; IDA PMID:32348752; 2 more
- DJP1 (Djp1p): involved in, IMP PMID:23959800
- SAM50 (SAM complex subunit SAM50): involved in, IMP PMID:14570913; IMP PMID:18039934; IBA
- MDM10 (Mdm10p): involved in, IMP PMID:17410204; IBA; IEA
- TOM5 (Tom5p): involved in, IDA PMID:9774667; NAS PMID:9774667
- TOM70 (protein channel TOM70): involved in, IDA PMID:9774667
- TOM20 (TOM complex receptor protein TOM20): involved in, IDA PMID:9774667
- MMM1 (ERMES complex subunit MMM1): involved in, IMP PMID:17410204; IEA
- MIM1 (Mim1p): involved in, IMP PMID:15608614; IDA PMID:32348752; IBA
- SAM37 (SAM complex subunit SAM37): involved in, IMP PMID:18039934; IBA
- TOM40 (TOM complex pore protein TOM40): involved in, IDA PMID:9774667; NAS PMID:9774667
- TOM7 (Tom7p): involved in, IMP PMID:8641278; IDA PMID:9774667; NAS PMID:9774667; IBA
- TOM22 (Tom22p): involved in, IMP PMID:12628251; IDA PMID:9774667; NAS PMID:9774667
- MDM12 (ERMES complex subunit MDM12): involved in, IEA
- SAM35 (SAM complex subunit SAM35): involved in, IMP PMID:15067005; IMP PMID:15326197; IMP PMID:18039934

Complexes and other annotated entities (3):
- MIM mitochondrial import complex: involved in, IDA PMID:32348752
- TOM40 mitochondrial outer membrane translocase core complex: involved in, NAS PMID:9774667
- TOM40 mitochondrial outer membrane translocase holocomplex: involved in, IDA PMID:9774667

Further genes annotated to more specific terms (2):
- TIM10 (protein transporter TIM10)
- TIM9 (protein transporter TIM9)

GO term: protein insertion into mitochondrial outer membrane
The process comprising the insertion of proteins from outside the organelle into the mitochondrial outer membrane, mediated by large outer membrane translocase complexes.
Identifier: GO:0045040
Synonyms: mitochondrial outer membrane protein import; protein import into mitochondrial outer membrane; protein transport into mitochondrial outer membrane
Parent terms: is a outer mitochondrial membrane organization; is a protein insertion into mitochondrial membrane
Child terms with annotated genes: beta barrel protein insertion into mitochondrial outer membrane (2)
